GO term: monoatomic anion transport
Species: Schizosaccharomyces pombe
Database: Gene Ontology annotations
Description: The directed movement of a monoatomic anion, into, out of or within a cell, or between cells, by means of some agent such as a transporter or pore. Monatomic anions (also called simple anions) are negatively charged ions consisting of exactly one atom.
Identifier: GO:0006820
Parent terms: is a monoatomic ion transport
Child terms with annotated genes: chloride transport (5); monoatomic anion transmembrane transport (8)
Aspect: biological process
Evidence codes: IEA electronic annotation

Genes annotated directly (1):
- bor1 (HC03 family inorganic anion exchanger): involved in, IEA

Further genes annotated to more specific terms (8):
- SPOM_SPBC887.02 (ClC chloride channel)
- fex1 (plasma membrane fluoride export channel Fex1)
- sul1 (sulfate transporter)
- sul2 (sulfate transporter)
- por1 (voltage-dependent anion channel protein)
- fex2 (plasma membrane fluoride export channel Fex2)
- vhc1 (vacuolar membrane cation-chloride cotransporter Vhc1)
- SPOM_SPBC19C7.11 (ClC chloride channel)
